FOXD4 (forkhead box D4)
Homo sapiens, ChEA3 tissue library, heart

Content: genes co-expressed with the factor in samples of this tissue

Co-expressed genes (300):
GBA1, FNDC7, DAP, S100A16, WNK4, PLPPR2, TIMM8AP1, ANXA5, LRP10, RP11-578F21.9, MEGF6, PRAF2, EMP3, DUSP14, KCTD8, CCL26, PLXNB3, MMP14, MGARP, SH3BGRL3, OXTR, TMED3, MYDGF, LSS, CPA4,
TMED9, LIMA1, ITGBL1, ELOVL1, SFRP4, PLOD3, ADAM12, AKT1S1, SLC22A23, SLC35C1, SLC35B2, DPP4, RP1-199J3.5, UCHL1, LOX, MGAT4B, ARF4, PRPS1, ARMC12, EVA1A, DAW1, RXFP1, ARSB, RAB11FIP5, ITGA3,
TCTA, C11orf24, ASPHD1, FAP, PAPSS2, ZYX, SMPD1, APMAP, LTBP2, CD44, P4HA3, VASN, RECK, MYH13, CPA6, CCIN, DNAAF8, MFSD2A, RP11-420L9.2, GALNT10, MLC1, DEPDC7, NAGLU, AP1S1, DHCR7,
CBLN3, COL1A1, MFAP5, PLXNA3, SERPINE2, THY1, CTIF, GLMP, TRAV39, MAN1B1, ZNF804A, LOXL1, ITGB5, CDC42EP1, IDUA, P4HB, ERGIC1, RP11-295K3.1, CH507-236L23.2, CH507-338C24.2, GALNT2, MMP2, SPRED3, EXT2, DRP2,
XG, CGREF1, TOR1B, S100A11, PON2, SEC61A1, EDIL3, PHLDA3, MYO1D, SH3BP5L, CABCOCO1, TPST1, CAP1, ARSA, TAGLN, EFEMP2, PLBD2, QSOX1, CEP170B, ISY1-RAB43, GAS6, SPOCK1, SHC3, BCL2L2-PABPN1, HHIPL1,
GSDME, GLIPR1, STARD5, DEGS1, DDAH1, SMKR1, TMEM184B, SPARC, BST1, PI4K2A, TIMP2, SIGMAR1, SPHK2, AIFM3, FOXD4L1, TSSK5P, DNASE2, NIBAN2, ULBP2, STAT1, GIPC1, GLS, NDST1, CD200, TMEM171,
PIEZO1, SLC38A12, RP11-154P18.2, FSCN2, LBHD1, CNOT6LP1, CERCAM, ACTBL2, KRTAP2-3, RP11-163O19.8, COL1A2, DRAM1, SLC39A7, RGS4, AP2S1, CREB3L1, CCDC80, CTAGE15, RP11-686D22.3, MOV10L1, PLXNB2, PEA15, KCTD4, MARVELD1, ATP6V0E1,
FTH1, CTAGE1, CLPTM1L, KDELR3, RPN2, MDGA1, ALDH1L2, THBS1, SLC39A6, RP4-583P15.14, GAL3ST2, CDK15, IRAK1, PXDC1, CDH10, LACC1, APCDD1L, SEMA4F, PLOD1, GALNT5, CLBA1, COLGALT1, KRT7, ALG1L13P, ATP10D,
RPSAP9, EPS8L2, ZNF668, ATP5PBP5, TAF7L, TMEM214, SGSH, RP11-115L11.1, TRIM46, CDK2AP1, FKBP10, LRRC43, B4GALT1, HSF2BP, MTX1LP, TEKTIP1, PPP1R18, ASPDH, GRINA, IFNWP19, MAN2B2, LGALS1, DIPK1A, KRT87P, FBLIM1,
LY96, FN1, FADS2, ORMDL3, PLK3, RAB36, SCAMP4, B3GAT3, PCDH10, TNFRSF10D, KRT86, PRUNE2, C6orf58, RP11-33O4.2, PLOD2, CYB561D1, TAX1BP3, RP11-302B13.5, CDH11, GPR108, RTN4, S100A3, IBSP, AL590763.16, PDLIM2,
AC234582.1, ZNF815P, EDA2R, SLC22A14, HEBP1, RPL29P19, SYDE1, RP11-989E6.13, RP11-1180F24.1, SDC1, AP5Z1, TXNRD1, EDEM2, VAX2, FST, PDIA3, RPLP1P6, TP53I3, NAGPA, TXNDC5, RIC8A, ACTN1, CARD9, SLC66A1LP, SLC2A6,
RP11-529A4.4, NCSTN, DOK1, RP11-49C9.2, CCN2, LAMP1, GFUS, SLC35B3, MRC2, MYL12B, ANXA2, NCDN, RND3, YKT6, C1orf198, TM9SF1, LRP12, BGN, MUC1, PADI1, CNTNAP1, P3H3, FANK1, CLIP3, ACLY
